Organism: Homo sapiens
Source: DISEASES (Jensen lab), knowledge channel; confidence from 1 to 5

Genes annotated directly (1):
- SLC7A7 (solute carrier family 7 member 7): confidence 5, MedlinePlus

Term: lysinuric protein intolerance
An amino acid metabolic disorder characterized by the body's inability to effectively break down lysine, arginine and ornithine and by renal hyperdiaminoaciduria, especially lysinuria, and by impaired formation of urea with hyperammonemia after protein ingestion. It has material basis in homozygous or compound heterozygous mutation in the amino acid transporter gene SLC7A7 on chromosome 14q11.
Identifier: DOID:0060439
Synonyms: dibasic amino aciduria II; Hyperdibasic Aminoaciduria; LPI; LPI - Lysinuric Protein Intolerance; SLC7A7-related condition
Parent terms: is a amino acid metabolic disorder
